tail hypodermis(WBbt:0006978)
Caenorhabditis elegans, WormEnrichr library Anatomic Associations WormBase 2018

Set type: genes associated with an anatomical structure

Genes (19):
- aakb-1 (5'-AMP-activated protein kinase subunit beta-1)
- alg-1 (Protein argonaute-1)
- alg-2 (Protein argonaute-1)
- C06G1.1 (Lipid-binding serum glycoprotein C-terminal domain-containing protein)
- dre-1 (F-box domain-containing protein;F-box protein dre-1)
- F42A10.5 (Protein CDV3 homolog)
- lin-44 (Abnormal cell lineage protein 44)
- mig-14 (Protein wntless homolog)
- mir-51 (ncRNA)
- nhr-25 (Nuclear hormone receptor family member nhr-25)
- nsy-4 (Clc-like protein)
- pcbd-1 (Putative pterin-4-alpha-carbinolamine dehydratase)
- pkc-3 (Protein kinase C-like 3)
- plr-1 (putative E3 ubiquitin-protein ligase plr-1)
- snf-3 (Sodium- and chloride-dependent betaine transporter)
- T26E3.4 (RWD domain-containing protein)
- tomm-40 (Mitochondrial import receptor subunit TOM40 homolog)
- Y43F8B.2 (GSKIP domain-containing protein)
- yap-1 (Yes-associated protein homolog 1)
